GO term: otolith development
Species: Rattus norvegicus
Database: Gene Ontology annotations
Description: The process whose specific outcome is the progression of the otolith over time, from its formation to the mature structure.
Identifier: GO:0048840
Parent terms: is a animal gross anatomical part developmental process; part of inner ear development
Child terms with annotated genes: otolith morphogenesis (6); otolith mineralization (5)
Aspect: biological process
Evidence codes: IEA electronic annotation; ISO sequence orthology

Genes annotated directly (7):
- Ap3d1 (adaptor related protein complex 3 subunit delta 1): involved in, IEA; ISO
- Atg5 (autophagy related 5): acts upstream of or within, ISO
- Bloc1s5 (biogenesis of lysosomal organelles complex 1 subunit 5): involved in, ISO
- Bloc1s6 (biogenesis of lysosomal organelles complex 1 subunit 6): involved in, IEA
- Nox3 (NADPH oxidase 3): acts upstream of or within, ISO
- Otop1 (otopetrin 1): involved in, IEA; ISO
- Slc30a4 (solute carrier family 30 member 4): involved in, ISO

Further genes annotated to more specific terms (8):
Atg4b, Atp2b2, Lrig1, Lrig3, Oc90, Otol1, Slc44a4, Ttc39c
